INFLAMMATORY BOWEL DISEASE, IMMUNODEFICIENCY, AND ENCEPHALOPATHY
Homo sapiens, Rat Genome Database disease ontology annotations

Identifier: DOID:9009237
Synonyms: IBDIMDE
Parent terms: is a inflammatory bowel disease; is a immune system disease; is a Metabolic Brain Diseases
Evidence codes: IAGP association of genotype and phenotype

Genes annotated directly (1):
- TGFB1 (transforming growth factor beta 1): IAGP from OMIM; IAGP from ClinVar PMID:17576681; IAGP from ClinVar PMID:25741868
